Set: tyrosine metabolic process (GO:0006570)
Species: Caenorhabditis elegans
Database: WormEnrichr library GO Biological Process GeneRIF
Set type: genes linked to the term through PubMed papers that mention both

Genes (28):
par-6, cam-1, vpr-1, vang-1, trt-1, lin-17, shc-1, rig-3, npr-22, mbk-1, svh-2, vab-1, sid-5, pat-3, lury-1, ddr-2, cdc-42, smn-1, sta-1, dhc-1, sid-3, par-3, dep-1, dnc-1, daf-2,
sec-22, clr-1, act-1
